Organism: Homo sapiens
Source: Alliance of Genome Resources disease annotations
Evidence codes: IAGP association of genotype and phenotype; IEA electronic annotation

Associated genes (1):
- DSP (desmoplakin): implicated, IAGP | implicated via orthology, IEA based on Dsp (Mmu)

Disease: Carvajal syndrome
A Naxos disease that is characterized by dilated cardiomyopathy, woolly hair, and keratoderma that has material basis in homozygous mutation in the desmoplakin gene on chromosome 6p24.
Identifier: DOID:0090128
Synonyms: ARRHYTHMOGENIC CARDIOMYOPATHY WITH WOOLY HAIR AND KERATODERMA; DCWHK; dilated cardiomyopathy with woolly hair and keratoderma; dilated cardiomyopathy, woolly hair, keratoderma; Epidermolytic palmoplantar keratoderma, woolly hair, and dilated cardiomyopathy; palmoplantar keratoderma with left ventricular cardiomyopathy and woolly hair
Parent terms: is a palmoplantar keratoderma and woolly hair; is a Naxos disease; is a dilated cardiomyopathy; is a syndrome
